Organism: Homo sapiens
Source: Enrichr library GeDiPNet 2023
Set type: genes associated with a disease
Resource: http://gedipnet.bicnirrh.res.in/

Genes (14):
CAT CHRM2 TGFB1 NTF3 CASP3 MMP2 TLR4 HGF GRM5 INSR SGK1 LEPR MME MMP9

Gene list: Diabetic Asymmetric Polyneuropathy
